Disease: Hepatoencephalopathy due to combined oxidative phosphorylation defect type 1
Species: Homo sapiens
Database: Orphanet rare diseases and associated genes
Description: A rare, inherited mitochondrial disorder due to a defect in mitochondrial protein synthesis characterized by intrauterine growth retardation, metabolic decompensation with recurrent vomiting, persistent severe lactic acidosis, encephalopathy, seizures, failure to thrive, severe global developmental delay, poor eye contact, severe muscular hypotonia or axial hypotonia with limb hypertonia, hepatomegaly and/or liver dysfunction and/or liver failure, leading to fatal outcome in severe cases. Neuroimaging abnormalities may include corpus callosum thinning, leukodystrophy, delayed myelination and basal ganglia involvement.
Identifier: ORPHA:137681
Parent terms: is a Mitochondrial disorder due to a defect in mitochondrial protein synthesis; is a Neurometabolic disease; is a Rare metabolic liver disease

Associated genes (1):
- GFM1 (G elongation factor mitochondrial 1): disease-causing germline mutation(s), PMID:23430926
